mRNA functions: binding: RBM
Caenorhabditis elegans, WormCat

Genes (36):
- rbm-39 (RRM domain-containing protein)
- sup-12 (RRM domain-containing protein)
- rbm-25 (PWI domain-containing protein;RRM domain-containing protein)
- rbm-42 (RNA-binding protein 42)
- asd-1 (RRM domain-containing protein)
- rnp-8 (RRM domain-containing protein)
- rbm-28 (RRM domain-containing protein)
- slrp-1 (RRM domain-containing protein)
- tiar-1 (Cytotoxic granule-associated RNA binding protein tiar-1;RRM domain-containing protein)
- rnp-9 (RRM domain-containing protein)
- msi-1 (RNA-binding protein Musashi homolog 1)
- rbm-7 (RRM domain-containing protein)
- rbm-34 (RRM domain-containing protein)
- rbm-12 (RRM domain-containing protein)
- rop-1 (RNA-binding protein RO60)
- rbmx-2 (RRM domain-containing protein)
- ssb-1 (Lupus La protein)
- unc-75 (RRM domain-containing protein)
- hrpl-1 (RRM domain-containing protein)
- rbm-26 (C3H1-type domain-containing protein;RRM domain-containing protein)
- daz-1 (DAZ protein 1)
- grld-1 (RRM domain-containing protein)
- exc-7 (RRM domain-containing protein)
- spn-4 (RRM domain-containing protein)
- sym-2 (RNA-binding protein sym-2;RRM domain-containing protein)
- M01D7.9 (7TM_GPCR_Srx domain-containing protein)
- rbm-3.2 (RRM domain-containing protein)
- rbm-22 (Pre-mRNA-splicing factor RBM22)
- etr-1 (RRM domain-containing protein)
- fust-1 (RNA-binding protein FUS)
- rbm-3.1 (RRM domain-containing protein)
- tiar-2 (RRM domain-containing protein)
- rbm-17 (Splicing factor 45)
- rbm-5 (RNA-binding protein 5)
- T07F10.3 (RRM domain-containing protein)
- rba-1 (putative histone-binding protein rba-1)
